Organism: Mus musculus
Source: Gene Ontology annotations
Aspect: biological process
Evidence codes: IDA direct assay; IEA electronic annotation; ISO sequence orthology; ISS sequence or structural similarity

Genes annotated directly (3):
- Slc19a2 (solute carrier family 19 (thiamine transporter), member 2): involved in, IDA PMID:35512554; IEA; ISO
- Slc19a3 (solute carrier family 19, member 3): involved in, IEA; ISO
- Slc49a4 (solute carrier family 49 member 4): involved in, ISS; IEA; ISO

GO term: pyridoxine transport
The directed movement of pyridoxine into, out of or within a cell, or between cells, by means of some agent such as a transporter or pore. Pyridoxine, 2-methyl-3-hydroxy-4,5-bis(hydroxymethyl)pyridine, is one of the vitamin B6 compounds. Pyridoxal, pyridoxamine and pyridoxine are collectively known as vitamin B6, and are efficiently converted to the biologically active form of vitamin B6, pyridoxal phosphate.
Identifier: GO:0031923
Parent terms: is a organic hydroxy compound transport; is a vitamin B6 transport
